# paranodal junction

Organism: Macaca mulatta
Source: Gene Ontology annotations
Aspect: cellular component
Evidence codes: IEA electronic annotation

A highly specialized cell-cell junction found in vertebrates, which forms between a neuron and a glial cell, and has structural similarity to Drosophila septate junctions. It flanks the node of Ranvier in myelinated nerve and electrically isolates the myelinated from unmyelinated nerve segments and physically separates the voltage-gated sodium channels at the node from the cluster of potassium channels underneath the myelin sheath.

Genes annotated directly (2):
- SPTAN1 (spectrin alpha, non-erythrocytic 1): is active in, IEA
- SPTBN2 (spectrin beta, non-erythrocytic 2): is active in, IEA

Genes annotated directly: located in, IEA (7):
- CLDN19 (claudin 19)
- CNTNAP1 (contactin associated protein 1)
- CNTNAP2 (contactin associated protein 2)
- JAM3 (junctional adhesion molecule 3)
- KCNA2 (potassium voltage-gated channel subfamily A member 2)
- MARVELD2 (MARVEL domain containing 2)
- SIRT2 (sirtuin 2)

Identifier: GO:0033010
Synonyms: axoglial septate junction; paranodal axoglial junction; paranodal septate junction
Parent terms: is a cell-cell junction
